Phenotype: Enterocolitis
Species: Homo sapiens
Database: Human Phenotype Ontology gene annotations
Description: An inflammation of the colon and small intestine. However, most conditions are either categorized as Enteritis (inflammation of the small intestine) or Colitis (inflammation of the large intestine).
Identifier: HP:0004387
Parent terms: is a Colitis
Child terms with annotated genes: Necrotizing enterocolitis (7)

Genes with this phenotype in their diseases (28):
- PIK3CG (phosphatidylinositol-4,5-bisphosphate 3-kinase catalytic subunit gamma): immunodeficiency 97 with autoinflammation (OMIM:619802, 1/1)
- IL10RA (interleukin 10 receptor subunit alpha): inflammatory bowel disease 28 (OMIM:613148, 1/1)
- EDNRB (endothelin receptor type B): Hirschsprung disease (ORPHA:388, occasional)
- COPZ1 (coat protein complex I subunit zeta 1): severe congenital neutropenia 12 (OMIM:621439, 1/1)
- ABCD1 (ATP binding cassette subfamily D member 1): Hirschsprung disease (ORPHA:388, occasional)
- GDNF (glial cell derived neurotrophic factor): Hirschsprung disease (ORPHA:388, occasional)
- STAT1 (signal transducer and activator of transcription 1): STAT1-related autoimmune enteropathy and endocrinopathy-susceptibility to chronic infections syndrome (ORPHA:391487, frequent)
- SPOUT1 (SPOUT domain containing methyltransferase 1): neurodevelopmental disorder with poor growth, seizures, and brain abnormalities (OMIM:621154, 1/1)
- IL10RB (interleukin 10 receptor subunit beta): inflammatory bowel disease 25 (OMIM:612567, 2/2)
- SEMA3C (semaphorin 3C): Hirschsprung disease (ORPHA:388, occasional)
- ERBB3 (erb-b2 receptor tyrosine kinase 3): Hirschsprung disease (ORPHA:388, occasional)
- ECE1 (endothelin converting enzyme 1): Hirschsprung disease (ORPHA:388, occasional)
- NOP10 (NOP10 ribonucleoprotein): Cataracts, Hearing Impairment, Nephrotic Syndrome, and Enterocolitis 2 (OMIM:620425, 2/2)
- OPLAH (5-oxoprolinase, ATP-hydrolysing): 5-oxoprolinase deficiency (OMIM:260005); 5-oxoprolinase deficiency (ORPHA:33572, occasional)
- NLRC4 (NLR family CARD domain containing 4): periodic fever-infantile enterocolitis-autoinflammatory syndrome (OMIM:616050)
- ATP7A (ATPase copper transporting alpha): Hirschsprung disease (ORPHA:388, occasional)
- EDN3 (endothelin 3): Hirschsprung disease (ORPHA:388, occasional)
- NRTN (neurturin): Hirschsprung disease (ORPHA:388, occasional)
- PLCG2 (phospholipase C gamma 2): autoinflammation-PLCG2-associated antibody deficiency-immune dysregulation (OMIM:614878, 2/2)
- TTC7A (tetratricopeptide repeat domain 7A): gastrointestinal defects and immunodeficiency syndrome 1 (OMIM:243150, 5/5)
- SREBF1 (sterol regulatory element binding transcription factor 1): Hirschsprung disease (ORPHA:388, occasional)
- ERBB2 (erb-b2 receptor tyrosine kinase 2): Hirschsprung disease (ORPHA:388, occasional)
- SLC37A4 (solute carrier family 37 member 4): Glycogen storage disease due to glucose-6-phosphatase deficiency type Ib (ORPHA:79259, occasional)
- ELANE (elastase, neutrophil expressed): Cyclic neutropenia (ORPHA:2686, very rare)
- RET (ret proto-oncogene): Hirschsprung disease (ORPHA:388, occasional); Hirschsprung disease, susceptibility to, 1 (OMIM:142623)
- SEMA3D (semaphorin 3D): Hirschsprung disease (ORPHA:388, occasional)
- SMO (smoothened, frizzled class receptor): Hirschsprung disease (ORPHA:388, occasional)
- DKC1 (dyskerin pseudouridine synthase 1): Cataracts, Hearing Impairment, Nephrotic Syndrome, and Enterocolitis 1 (OMIM:301108, 6/15)

Further genes annotated to more specific terms (7):
DEF6 ACADVL FCN3 MMADHC PIGY FH MYH11
